posterior arcade cell
Caenorhabditis elegans, Alliance of Genome Resources curated wild-type expression

Interface between pharynx and hypodermis, form anterior part of the buccal cavity.

Identifier: WBbt:0005795
Parent terms: is a arcade cell
Child terms with annotated genes: arc post D (1); arc post VR (1); arc post V (1); arc post VL (1); arc post DR (1); arc post DL (1)

Genes expressed here (12):
- cdh-3 (Cadherin-3): (Nematoda Life Stage, in situ reporter) PMID:9012534
- grl-26 (Ground-like domain-containing protein): (Nematoda Life Stage, in situ reporter) PMID:17076889
- grl-27 (Ground-like domain-containing protein): (Nematoda Life Stage, in situ reporter) PMID:17076889
- inx-11 (Innexin;Innexin-11): (Nematoda Life Stage, in situ reporter) PMID:19621339
- inx-12 (Innexin-12): (Nematoda Life Stage, in situ reporter) PMID:19621339
- inx-3 (Innexin-3): (Nematoda Life Stage, in situ reporter) PMID:19621339
- inx-5 (Innexin-5): (Nematoda Life Stage, in situ reporter) PMID:19621339
- inx-9 (Innexin): (Nematoda Life Stage, in situ reporter) PMID:19621339
- let-23 (Receptor tyrosine-protein kinase let-23;receptor protein-tyrosine kinase): (Nematoda Life Stage, immunohistochemistry) PMID:17891142
- ttr-33 (Transthyretin-like protein 33): (3-fold embryo Ce, in situ reporter) PMID:29346382; (L1 larva Ce, in situ reporter) PMID:29346382
- unc-9 (Innexin;Innexin unc-9): (Nematoda Life Stage, in situ reporter) PMID:19621339
- wrt-10 (WaRThog (hedgehog-like family)): (Nematoda Life Stage, in situ reporter) PMID:17076889

Further genes annotated to more specific terms (1):
- pha-4 (Defective pharyngeal development protein 4)
